Dihydroxyacetone phosphate
Homo sapiens, Harmonizome dataset HMDB Metabolites of Enzymes

Link: http://www.hmdb.ca/metabolites/HMDB01473
Set type: metabolite
Association: protein-metabolite associations by manual literature curation
Measurement: association by literature curation

Genes (13):
- GNPAT (glyceronephosphate O-acyltransferase)
- ALPL (alkaline phosphatase, biomineralization associated)
- ALPI (alkaline phosphatase, intestinal)
- ALPP (alkaline phosphatase, placental)
- ALDOB (aldolase, fructose-bisphosphate B)
- GPD1L (glycerol-3-phosphate dehydrogenase 1 like)
- GPD1 (glycerol-3-phosphate dehydrogenase 1)
- TPI1 (triosephosphate isomerase 1)
- TKFC (triokinase and FMN cyclase)
- ALPG (alkaline phosphatase, germ cell)
- ALDOA (aldolase, fructose-bisphosphate A)
- GPD2 (glycerol-3-phosphate dehydrogenase 2)
- ALDOC (aldolase, fructose-bisphosphate C)
